GO term: cell dedifferentiation
Species: Arabidopsis thaliana
Database: Gene Ontology annotations
Description: The process in which a specialized cell loses the structural or functional features that characterize it in the mature organism, or some other relatively stable phase of the organism's life history. Under certain conditions, these cells can revert back to the features of the stem cells that were their ancestors.
Identifier: GO:0043697
Parent terms: is a dedifferentiation; is a cellular developmental process
Aspect: biological process
Evidence codes: IMP mutant phenotype

Genes annotated directly (1):
- SRD2 (snRNA activating complex family protein): involved in, IMP PMID:16098103; IMP PMID:9389671
